Organism: Homo sapiens
Source: Human Phenotype Ontology gene annotations

Genes with this phenotype in their diseases (1):
- DVL1 (dishevelled segment polarity protein 1): autosomal dominant Robinow syndrome 2 (OMIM:616331, 4/9)

Further genes annotated to more specific terms (44):
ADA2, CANT1, CHSY1, DACT1, FANCD2, FGF10, FGFR2, FLVCR1, GATA1, GLI1, HEATR3, INTU, KIF7, NUP107, PAH, PPP2R3C, RNU4ATAC, RPL11, RPL15, RPL18, RPL26, RPL27, RPL31, RPL35, RPL35A,
RPL5, RPL8, RPL9, RPS10, RPS15A, RPS17, RPS19, RPS20, RPS24, RPS26, RPS27, RPS28, RPS29, RPS7, SALL1, SF3B2, TBX5, TSR2, TWIST1

Phenotype: Partial duplication of the phalanx of hand
A partial duplication, depending on severity leading to a broad or bifid appearance, affecting one or more of the phalanges of the hand. As opposed to a complete duplication there is still a variable degree of fusion between the duplicated bones.
Identifier: HP:0009999
Synonyms: Partial duplication of hand bones
Parent terms: is a Duplication of phalanx of hand
Child terms with annotated genes: Partial duplication of thumb phalanx (43); Partial duplication of the phalanges of the 2nd finger (2); Partial duplication of the phalanges of the 3rd finger (3); Partial duplication of the proximal phalanges of the hand (2); Partial duplication of the distal phalanges of the hand (8)
